# MAP2K4 (mitogen-activated protein kinase kinase 4)

Organism: Homo sapiens
Source: KEA3, ARCHS4.coexp library
Content: genes co-expressed with the kinase across public RNA-seq samples

Co-expressed genes (300):
DLGAP1, GABRD, PRKAR1B, SNAP25, SNAP91, PPFIA2, IQSEC3, OPCML, CLSTN3, NDRG4, SYN2, ZNF365, NGEF, KBTBD11, CADPS2, GRM5, CA10, BRSK1, PREPL, B3GAT1, NAP1L2, NTRK3, FRMPD4, CEND1, ATP1A3,
DNAJC6, NCKAP1, SULT4A1, SPTAN1, TRMT44, SERINC1, DDN, GRIN1, RAB6B, USP9YP5, PHYHIP, GPR158, KIF5C, ATP8A2, DYNC1I1, APBB1, SMIM10L2A, SNPH, SLC8A2, NRGN, ANK2, CSRNP3, PNMA8B, GABRA5, TAFA5,
SMOC2, ADCY1, KIF3C, ARHGEF9, JPH4, PDXP, ATP2B2, EPB41L1, CAMK2A, KALRN, TMEM59L, ZBTB18, OLFM1, NDFIP1, NPTN, KIAA1549L, GABBR1, SCN3B, NSG2, SRCIN1, TCEAL6, HPCAL4, PACSIN1, MYO5A, CNTNAP1,
SHC3, CPEB3, CLASP2, MAPRE3, KIF5A, RAB11FIP4, GNAO1, SLC6A17, NBEA, INPP5F, NPTXR, GABBR2, KCNJ9, WASF3, RUNDC3A, ARHGEF4, CALM1, ADAM23, MAP2, IDS, NCDN, VSTM2B, PLCB1, KIF1B, DOCK3,
JPH3, DIRAS2, RPL23AP40, CAP2, LYNX1, MAGEE1, KCNQ2, PNMA3, CHN1, CAMK2N1, KNDC1, STMN3, MAPK8IP1, DTNB, KCNS1, DNM3, RGS7BP, SYN1, RAPGEF4, BSN, KCNC2, SOWAHA, RIMS1, CHL1, RASA1,
NCS1, SH3GL2, GRIN2B, CAMKK2, USPL1, PGBD5, NAP1L5, APLP1, DCLK1, CNKSR2, LGI3, SV2A, SYT1, PPP3CB, ATP8A1, TMEM130, ATP9A, PNMA8A, ERC2, RAB3C, AKAP6, KCNJ4, SCN2A, DLG4, ASTN1,
ACSL6, CPLX2, PEX5L, RIMS3, UNC5A, ENC1, SLC12A5, ASPNAT, DIRAS1, ATP2B3, CTNNA2, FRRS1L, PIANP, RTN1, CDK5R2, PPP2R2C, TMOD2, DOK6, SV2B, PRKCG, CAMKK1, VAMP2, SGIP1, RAPGEF5, ADGRB3,
SLC22A17, CLIP3, TYRO3, WDFY3, ATP1B1, B4GAT1, SYP, RPH3A, TTLL7, ADAM22, CAMK2B, MPPED1, AKT3, DLG2, CDYL2, MORF4L1P4, MICU3, APBA1, SYNJ1, SCN8A, GDI1, RCAN2, STXBP1, FAM163B, CALY,
SMIM10L2B, FAM131B, NMNAT2, NSF, ST8SIA3, MAPT, CHRM1, VSNL1, SYT11, KIF1A, CPLX1, CHST1, ARNT2, MTCO1P3, CACNG3, DNM1, PAFAH1B1, CLCN4, SEPTIN3, CALM3, PNMA2, CADM2, GABRA1, YWHAH, SNCB,
STX1B, TEF, SERPINI1, HS6ST3, CHD5, NRXN2, TMEM151B, TPPP, CA11, CDK5R1, RASGRF1, SLC6A7, MAPK8IP2, FAIM2, SYNGR3, CCDC85A, LRP1B, AK5, SYNGR1, RAB3A, RASGRF2, CADM3, CNTN1, GABRA4, FAM219A,
KCTD2, KCNA1, SLC4A10, SCN2B, GAS7, ADAM11, KCNT1, SLC17A7, UBR3, AKAP11, PRKCB, YWHAG, KCNMA1, KLHL2, MTURN, RTN4, SCAMP5, TUBB4A, CLSTN1, H2BW2, GABRG2, PIP4K2B, KIAA0513, NAPB, KCNA2,
PPP3R1, RBFOX1, PTPRD, CAMSAP2, PHF24, DLGAP2, ATP6V0A1, ELMOD1, ATRNL1, NLK, HSPA12A, MAP1A, PITPNM3, RTN3, SLC2A13, TRIM2, KCTD16, KRTAP9-1, CREG2, PSD3, PWWP3B, LONRF2, GRIN2A, CTNND2, UNC13A
